Pathway: Spectinomycin Action Pathway
Species: Homo sapiens
Database: PathWhiz, Enrichment Map gene sets
Identifier: PW000356

Genes (1):
rplS
